Set: MP_IMPAIRED_MUSCLE_CONTRACTILITY
Species: Mus musculus
Database: MSigDB 2026.2.Mm, Mammalian Phenotype Ontology
Description: inability or reduced ability of a muscle to shorten or to develop increased tension
Exact source: MP:0000738

Members (305):
3425401B19Rik, A1cf, Aars1, Abcb11, Abcc9, Abi3bp, Ace2, Acot12, Acta2, Actmap, Adamtsl2, Adcy6, Adipoq, Adm, Adra1a, Adra1b, Aifm1, Akap13, Aldh2, Alpk3, Ank1, Ank2, Apex1, Apln, Aplnr,
Arhgap18, Arhgef12, Ark2n, Arsb, Asic2, Asxl3, Ate1, Atp1a1, Atp1a2, Atp2a1, Atp2a2, Atp2b1, Atp2b4, Atpaf1, Bag5, Bcar1, Bcl2l13, Cacna1c, Cacna1s, Cacna2d1, Cacnb1, Cap2, Casq1, Casq2, Cav1,
Cav3, Cavin1, Cdc42, Cdk5rap1, Cert1, Chd4, Chrm2, Chrm3, Chrm4, Chrne, Cirbil, Cisd2, Ckm, Clcn1, Clec9a, Clip3, Clmp, Clu, Cmtm3, Cmya5, Cnot3, Col1a1, Col6a1, Col6a3, Corin,
Cox7a1, Creg1, Crem, Crim1, Cryab, Csrp3, Ctnna3, Ctsl, D830005E20Rik, Ddr2, Des, Dlg1, Dmd, Dmpk, Dnajb4, Dnm1l, Dsc2, Dsg2, Dst, Dusp14, Ecsit, Efna1, Egfr, Emd, Entpd1,
Ep300, Ergic2, Ergic3, Erp44, Fam120b, Fbxo10, Fbxw5, Fgf2, Fhod3, Fkbp1a, Foxj3, Galnt1, Gas2l3, Gipc1, Gja1, Gjc1, Glrx3, Gpld1, Grem2, Grk2, Gt(ROSA)26Sor, Hadha, Hand2, Hbegf, Hcn4,
Hey2, Hilpda, Hopx, Hprt1, Hrc, Hspb8, Idua, Ier3, Il10, Il18, Il6, Irag1, Irx4, Itgb3, Ivns1abp, Jph1, Kansl1, Kcna5, Kcng2, Kcnj11, Klf15, Klhl40, Klk1, Kras, Ky,
Lama4, Lamp2, Ldb3, Lemd2, Lep, Lepr, Limch1, Lims2, Lmna, Lmod1, Lmod2, Lmod3, Lrrc10, Lrrc25, Lztr1, Map3k1, Map4, Mapk1, Mapk14, Mapk8, Mb, Med30, Mef2c, Micu2, Mir208a,
Mir22, Mlip, Mmp9, Mrgprd, Mrps12, Mstn, Mtmr14, Mybpc2, Mybpc3, Myh1, Myh10, Myh11, Myh4, Myh6, Myl2, Mylk2, Mylk3, Myoz2, Myzap, Nbea, Ncam2, Ncf1, Ndrg4, Ndufs6, Neb,
Nedd4l, Nek6, Nexn, Ngf, Nkx2-5, Nol3, Nos1, Nos1ap, Nos3, Nr1h2, Nrg1, Nrtn, Nxn, Or51e1, Orai1, P2ry6, Pax3, Pdk2, Pdlim3, Perm1, Pex1, Pkn1, Plat, Platr4, Plce1,
Plin5, Pnpla2, Ppargc1a, Ppp1r13l, Ppp1r14a, Ppp3r1, Prkag2, Prkg1, Ptpn11, Raf1, Rangrf, Rbm20, Rbm39, Rbpj, Rbpms, Ren1, Rreb1, Rxra, Ryr1, Ryr2, Ryr3, S100a1, Scn4a, Scn5a, Sectm1a,
Sgca, Sgcd, Sgcg, Sh3tc1, Shc1, Slc2a4, Slc3a1, Slc4a1, Slc6a4, Slc6a6, Slc8a1, Smad7, Smarcd3, Smtn, Smtnl1, Sod1, Sod2, Speg, Spp1, Srl, Srsf5, Stac3, Stk39, Strip2, Sulf1,
Sync, Synm, Sypl2, Tbc1d25, Tbx20, Tecrl, Thbs4, Thra, Timp3, Tmem70, Tmprss2, Tnf, Tnni3k, Tnnt2, Tns3, Tph1, Trim72, Trpm2, Tshz3, Ttn, Txnip, Uvrag, Vav3, Vcl, Vegfa,
Wars1, Xiap, Xirp1, Zfp280d, Zfpm2
